Compound: ARTD10/PARP10-IN-1
Species: Homo sapiens
Database: Probes & Drugs

Targets (4):
- PARP10 (poly(ADP-ribose) polymerase family member 10): biochemical pActivity 6.11
- PARP15 (poly(ADP-ribose) polymerase family member 15): biochemical pActivity 5.76
- PARP14 (poly(ADP-ribose) polymerase family member 14): biochemical pActivity 5.79
- PARP1 (poly(ADP-ribose) polymerase 1): biochemical pActivity 5.36
